Set: secondary alcohol metabolic process
Species: Homo sapiens
Database: Harmonizome dataset GO Biological Process Annotations 2023
Description: The chemical reactions and pathways involving secondary alcohol. (Gene Ontology, GO_1902652)
Link: http://amigo.geneontology.org/amigo/term/GO_1902652
Set type: biological process
Association: gene-biological process associations from curated gene annotations
Measurement: association by literature curation

Genes (48):
SOAT1, APOA4, IDH3B, UGT1A4, IDH3G, NR0B2, CYP11B1, STARD3, CYP11B2, GLB1, IDH1, PIP4P1, NSDHL, SULT2B1, OSBPL1A, ABCA5, PPARD, ABCG1, OSBPL5, APOE, GBA2, SQLE, IL4, CLN8, CETP,
ABCA1, SH2D2A, IDH3A, FDX1, APOF, CYP27A1, LDLRAP1, CLN6, SULT2A1, SOAT2, IDH2, CH25H, APOA2, UGT1A6, CYP11A1, APOA1, ANGPTL3, TSKU, LCAT, APOL2, APOB, GBA1, CES1
